Life stage: 261 min post first-cleavage Ce
Species: Caenorhabditis elegans
Database: WormBase development annotations
Description: The time period encompassing the 261st minute post first cleavage at 20 Centigrade with respect to Sulston's lineage tree.
Identifier: WBls:0000372
Parent terms: is a occurrent; is a C. elegans life stage occurring during gastrulation; part of gastrulating embryo Ce

Genes expressed at this stage: WBPaper00040986 (82):
mep-1, tbx-8, nhr-69, mir-57, sup-37, hlh-26, ges-1, ama-1, ceh-6, R144.3, lin-11, vab-7, C25D7.10, elt-6, egl-27, lin-26, fkh-4, pros-1, tbx-35, zip-8, glp-1, cdc-5L, saeg-2, nhr-79, mnm-2,
moe-3, C50F7.5, nhr-67, sdz-28, lsy-27, F16B12.6, attf-4, hnd-1, dpl-1, lin-39, pha-4, cep-1, myrf-2, pal-1, tlp-1, ceh-36, lin-32, nhr-25, ceh-32, dsl-1, nhr-171, madf-10, hlh-3, egl-5, nhr-68,
alr-1, F21D5.9, pbrm-1, gadr-1, ceh-43, ceh-16, sma-9, eor-1, nhr-49, ceh-21, tbx-11, mab-5, swsn-7, rad-54.L2, eef-1A.1, unc-130, B0310.2, pgp-3, rbm-26, T22C8.3, tps-2, die-1, dpy-31, nhr-23, ceh-41,
dhhc-10, tbx-9, cnd-1, nhr-2, elt-1, hlh-16, nfyb-1
